# NONMMUG021946

Organism: Mus musculus
Source: miEAA, NPInter mature

microRNAs (41):
mmu-miR-199a-5p, mmu-miR-140-5p, mmu-miR-7b-5p, mmu-miR-490-3p, mmu-miR-199b-5p, mmu-miR-6394, mmu-miR-136-5p, mmu-miR-6901-5p, mmu-miR-200c-3p, mmu-miR-708-5p, mmu-miR-361-5p, mmu-miR-6367, mmu-miR-5129-3p, mmu-miR-7003-5p, mmu-miR-103-3p, mmu-miR-7a-5p, mmu-miR-290a-5p, mmu-miR-202-5p, mmu-miR-423-3p, mmu-miR-28a-5p, mmu-miR-155-5p, mmu-miR-184-3p, mmu-miR-384-3p, mmu-miR-340-5p, mmu-miR-376c-3p,
mmu-miR-6921-5p, mmu-miR-429-3p, mmu-miR-374c-5p, mmu-miR-22-3p, mmu-miR-107-3p, mmu-miR-351-5p, mmu-miR-491-5p, mmu-miR-19b-3p, mmu-miR-330-5p, mmu-miR-7229-5p, mmu-miR-19a-3p, mmu-miR-292a-5p, mmu-miR-293-5p, mmu-miR-31-5p, mmu-miR-326-3p, mmu-miR-329-3p
